Organism: Homo sapiens
Source: miEAA, miRPathDB GO Molecular function mature

microRNAs (19):
hsa-miR-1207-5p hsa-miR-125a-5p hsa-miR-125b-5p hsa-miR-133a-3p hsa-miR-133b hsa-miR-139-5p hsa-miR-148a-3p hsa-miR-153-3p hsa-miR-181a-5p hsa-miR-181b-5p hsa-miR-184 hsa-miR-1909-3p hsa-miR-29a-3p hsa-miR-29b-3p hsa-miR-29c-3p hsa-miR-34a-5p hsa-miR-365a-3p hsa-miR-4763-3p hsa-miR-6722-3p

microRNA set: BH3 domain binding
